Relations of Homo sapiens SDE2 in MSigDB transcription factor motif sets, through Pathway Commons

SDE2 has its expression controlled by ETS1; HOXA4; MAZ; SP1.